NONMMUG016701
Mus musculus, miEAA, NPInter mature

microRNAs (3):
mmu-miR-330-5p, mmu-miR-378a-3p, mmu-miR-876-5p
